spliceosomal tri-snrnp complex
Homo sapiens, Harmonizome dataset GO Cellular Component Annotations 2015

A spliceosomal snRNP complex containing U4 and U6 (or U4atac and U6atac) snRNAs and U5 snRNAs and associated proteins. (Gene Ontology, GO_0097526)

Link: http://amigo.geneontology.org/amigo/term/GO:0097526
Set type: cellular component

Genes (13):
CD2BP2 LSM6 LSM8 PPIH PRPF3 PRPF31 PRPF4 PRPF6 SART1 SART3 SNRPE TXNL4A TXNL4B
